# curved cell during recovery from stationary phase

Organism: Schizosaccharomyces pombe
Source: PomBase single-locus phenotype annotations

A cell morphology phenotype observed in the vegetative growth phase of the life cycle in which a cell is curved when the cell population has been in stationary phase and is then placed in conditions that allow recovery. In a curved cell, the long axis follows a smooth bend rather than a straight line.

Genes whose perturbation gives this phenotype (2):
- mod5 (Tea1-anchoring protein Mod5): mod5delta (deletion, microscopy) PMID:21652630
- mug33 (protein mug33): mug33delta (deletion, microscopy) PMID:21652630

Identifier: FYPO:0002849
Synonyms: comma-shaped cell during recovery from stationary phase; curved cell during vegetative growth following stationary phase
Parent terms: is a curved vegetative cell
